uridine metabolic process
Caenorhabditis elegans, Gene Ontology annotations

The chemical reactions and pathways involving uridine, uracil riboside, a ribonucleoside very widely distributed but occurring almost entirely as phosphoric esters in ribonucleotides and ribonucleic acids.

Identifier: GO:0046108
Synonyms: uridine metabolism
Parent terms: is a pyrimidine ribonucleoside metabolic process
Child terms with annotated genes: uridine catabolic process (1); uridine biosynthetic process (2)
Aspect: biological process
Evidence codes: IDA direct assay; IMP mutant phenotype

Genes annotated directly (1):
- upp-1 (Uridine and thymidine phosphorylase): involved in, IDA PMID:19645718; IMP PMID:19645718

Further genes annotated to more specific terms (2):
- cdd-1 (Cytidine deaminase)
- cdd-2 (Cytidine deaminase)
